Organism: Bos taurus
Source: Gene Ontology annotations
Aspect: biological process
Evidence codes: IEA electronic annotation; ISS sequence or structural similarity

Genes annotated directly (3):
- IL12B (interleukin 12B): involved in, IEA
- IL23A (interleukin 23 subunit alpha): involved in, IEA
- RASAL3 (RAS protein activator like 3): involved in, ISS; IEA

GO term: positive regulation of NK T cell proliferation
Any process that activates or increases the frequency, rate or extent of natural killer T cell proliferation.
Identifier: GO:0051142
Synonyms: positive regulation of natural killer T cell proliferation; positive regulation of natural T cell proliferation; positive regulation of NK T lymphocyte proliferation; positive regulation of NK T-cell proliferation; positive regulation of NK T-lymphocyte proliferation; positive regulation of NKT cell proliferation
Parent terms: is a positive regulation of alpha-beta T cell proliferation; is a positive regulation of NK T cell activation; is a regulation of NK T cell proliferation
Regulates: positively regulates NK T cell proliferation
